# amino acid binding

Organism: Escherichia coli K-12
Source: Gene Ontology annotations
Aspect: molecular function
Evidence codes: IBA biological aspect of ancestor; IDA direct assay; IEA electronic annotation

Binding to an amino acid, organic acids containing one or more amino substituents.

Genes annotated directly (11):
- argT (lysine/arginine/ornithine ABC transporter periplasmic binding protein): enables, IBA
- artI (putative ABC transporter periplasmic binding protein ArtI): enables, IBA
- artJ (L-arginine ABC transporter periplasmic binding protein): enables, IDA PMID:8801422; IBA
- asnB (asparagine synthetase B): enables, IDA PMID:7907328; IDA PMID:8691431
- carB (carbamoyl-phosphate synthetase large subunit): enables, IDA PMID:7648201
- glnH (L-glutamine ABC transporter periplasmic binding protein): enables, IBA
- hisJ (histidine ABC transporter periplasmic binding protein): enables, IDA PMID:2668541; IBA
- ilvA (threonine deaminase): enables, IDA PMID:2005118
- metR (DNA-binding transcriptional dual regulator MetR): enables, IDA PMID:2543976
- tcyJ (cystine ABC transporter periplasmic binding protein): enables, IDA PMID:8450713
- tdcB (catabolic threonine dehydratase): enables, IDA PMID:3540965

Genes annotated directly: enables, IEA (4):
pyrB, ygeW, argF, argI

Further genes annotated to more specific terms (6):
- argR (DNA-binding transcriptional dual regulator ArgR)
- gltI (glutamate/aspartate ABC transporter periplasmic binding protein)
- livK (L-leucine/L-phenylalanine ABC transporter periplasmic binding protein)
- pabB (aminodeoxychorismate synthase subunit 1)
- proB (glutamate 5-kinase)
- serA (phosphoglycerate dehydrogenase)

Identifier: GO:0016597
Parent terms: is a binding
Child terms with annotated genes: glutamate binding (1); arginine binding (2); aspartate binding (1); L-glutamine binding (1); L-leucine binding (1); serine binding (1); tryptophan binding (1); proline binding (1)
